Organism: Rattus norvegicus
Source: Alliance of Genome Resources disease annotations
Evidence codes: IEA electronic annotation

Associated genes (1):
- Cryab (crystallin, alpha B): implicated via orthology, IEA based on CRYAB (Hsa)

Disease: infantile-onset myofibrillar myopathy-2B
A myofibrillar myopathy that has material basis in homozygous mutation in the CRYAB gene on chromosome 11q23.
Identifier: DOID:0080309
Synonyms: alpha-b crystalin-related fatal infantile hypertonic myofibrillar myopathy; fatal infantile hypertonic myofibrillar myopathy; MFM2B; MFM, fatal infantile hypertonic, alpha-b crystallin-related
Parent terms: is a autosomal recessive disease; is a myofibrillar myopathy
